Organism: Xenopus laevis
Source: Gene Ontology annotations
Aspect: cellular component
Evidence codes: IEA electronic annotation; ISS sequence or structural similarity

Genes annotated directly (1):
- cyb561.L (cytochrome b561 L homeolog): located in, ISS; IEA

Genes annotated directly: located in, IEA (8):
- slc17a9.L (solute carrier family 17 member 9 L homeolog)
- syt5.L (synaptotagmin 5 L homeolog)
- dnajc5.S (DnaJ heat shock protein family (Hsp40) member C5 S homeolog)
- slc17a9.S (solute carrier family 17 member 9 S homeolog)
- atp8a1.L (ATPase, aminophospholipid transporter (APLT), class I, type 8A, member 1 L homeolog)
- dbh.S (dopamine beta-hydroxylase (dopamine beta-monooxygenase) S homeolog)
- syt1.S (synaptotagmin 1 S homeolog)
- atp8a1.S (ATPase, aminophospholipid transporter (APLT), class I, type 8A, member 1 S homeolog)

GO term: chromaffin granule membrane
The lipid bilayer surrounding a chromaffin granule, a specialized secretory vesicle found in the cells of adrenal glands and various other organs, which is concerned with the synthesis, storage, metabolism, and secretion of epinephrine and norepinephrine.
Identifier: GO:0042584
Parent terms: is a secretory granule membrane; part of chromaffin granule
